# regulation of insulin receptor signaling pathway

Organism: Gallus gallus
Source: Gene Ontology annotations
Aspect: biological process
Evidence codes: IEA electronic annotation; ISS sequence or structural similarity

Any process that modulates the frequency, rate or extent of insulin receptor signaling.

Genes annotated directly (1):
- SIK1 (salt inducible kinase 1): involved in, ISS

Genes annotated directly: involved in, IEA (6):
FUT7, MZB1, NUCKS1, OGT, SESN3, VWA2

Further genes annotated to more specific terms (26):
CTSD, ENPP1, FAM132A, FBXW8, GRB10, GRB14, IGF2, INPP5K, KANK1, LOC107051846, MSTN, OSBPL8, PID1, PIP4K2A, PIP4K2C, PRKCQ, PRKCZ, PTPN1, PTPRE, RBX1, RPS6KB1, SIRT1, SNX5, SORL1, TNS2,
ZBTB7B

Identifier: GO:0046626
Synonyms: regulation of insulin receptor signalling pathway
Parent terms: is a regulation of signal transduction
Regulates: regulates insulin receptor signaling pathway
Child terms with annotated genes: negative regulation of insulin receptor signaling pathway (16); positive regulation of insulin receptor signaling pathway (10)
